Organism: Drosophila melanogaster
Source: Gene Ontology annotations
Aspect: molecular function
Evidence codes: IBA biological aspect of ancestor; IDA direct assay; ISS sequence or structural similarity; NAS non-traceable author statement

Genes annotated directly (2):
- MCU: enables, ISS; IBA
- Ucp4A (Uncoupling protein 4A): enables, IDA (occurs in mitochondrial membrane) PMID:35162943

Complexes and other annotated entities (1):
- Mitochondrial calcium uniporter complex: enables, NAS PMID:31042479

GO term: uniporter activity
Catalysis of the transport of a single molecular species across a membrane; transport is independent of the movement of any other molecular species.
Identifier: GO:0015292
Synonyms: facilitated diffusion carrier; single-species transporter activity
Parent terms: is a secondary active transmembrane transporter activity
